# RNA acetylation

Organism: Aspergillus nidulans FGSC A4
Source: Gene Ontology annotations
Aspect: biological process
Evidence codes: IEA electronic annotation

The posttranscriptional addition of one or more acetyl groups to specific residues in an RNA molecule.

Genes annotated directly (1):
- ANIA_00247 (ribosome biosynthesis protein KRE33): involved in, IEA

Identifier: GO:1990884
Parent terms: is a RNA modification
Child terms with annotated genes: tRNA acetylation (1); rRNA acetylation (1)
